Dujonia oleophila: curated Gene Ontology annotations
Source: UniProt-GOA
Evidence codes: ISS sequence or structural similarity

glucan exo-1,3-beta-glucosidase activity (molecular function, GO:0004338)
- EXG1 (Glucan 1,3-beta-glucosidase): enables, ISS
